elongin complex
Dictyostelium discoideum, Gene Ontology annotations

A transcription elongation factor complex that suppresses RNA polymerase II pausing, and may act by promoting proper alignment of the 3'-end of nascent transcripts with the polymerase catalytic site. Consists of a transcriptionally active Elongin A subunit (about 100 kDa) and two smaller Elongin B (about 18 kDa) and Elongin C (about 15 kDa) subunits.

Identifier: GO:0070449
Synonyms: elongin (SIII) complex; transcription elongation factor SIII complex; transcription factor B (SIII) complex
Parent terms: is a transcription elongation factor complex
Aspect: cellular component
Evidence codes: IBA biological aspect of ancestor; IEA electronic annotation

Genes annotated directly (2):
- DDB_G0269992 (hypothetical protein): part of, IEA
- DDB_G0284201 (hypothetical protein): part of, IBA
